NAA35 (Homo sapiens): relations recorded in curated interaction databases

NAA35 interacts with AGO2 (BioGRID) [PMID 35831314]; AGR2 (BioGRID) [PMID 30575818]; ANK3 (BioGRID) [PMID 34079125]; ANKZF1 (BioGRID) [PMID 26344197]; ATF2 (BIND) [PMID 15546613]; ATXN2 (BioGRID) [PMID 35831314]; BRD4 (BioGRID) [PMID 31753913]; BTF3 (BioGRID) [PMID 33961781]; C1orf35 (BioGRID) [PMID 33961781]; CALCOCO2 (BioGRID) [PMID 33545068]; CALR (BioGRID) [PMID 35831314]; CD2BP2 (BioGRID) [PMID 28561026]; COX8A (BioGRID) [PMID 34079125]; DNAJC2 (BioGRID) [PMID 33957083]; DRG1 (BioGRID) [PMID 35831314]; DUSP19 (BioGRID) [PMID 27432908]; E2F1 (BIND) [PMID 11799067]; E2F4 (BIND) [PMID 11799067, 15525513, 15782160]; EIF4G1 (BioGRID) [PMID 35831314]; ERBB2 (IntAct) [PMID 34591642]; FAM133A (BioGRID) [PMID 33961781]; FGL1 (IntAct/BioGRID) [PMID 26186194, 28514442, 33961781]; HNF4A (BIND) [PMID 14988562]; JUN (BIND) [PMID 15546613]; KCNJ2 (IntAct) [PMID 32541000].
NAA35 interacts with LARP1 (BioGRID) [PMID 35831314]; LARP4 (BioGRID) [PMID 35831314]; LMBR1L (BioGRID) [PMID 31073040]; MECP2 (BIND) [PMID 14633992]; MYC (BioGRID) [PMID 29467282]; NAA30 (IntAct/BioGRID) [PMID 19398576, 33961781]; NAA38 (IntAct/BioGRID) [PMID 19398576, 33961781]; NCOR1 (BIND) [PMID 15729358]; NCOR2 (BIND) [PMID 15729358]; NTRK1 (BioGRID) [PMID 25921289]; PAGE1 (BioGRID) [PMID 33961781]; PIAS2 (BIND) [PMID 15580267]; PLEKHA4 (BioGRID) [PMID 31091453]; POLR2A (BIND) [PMID 15899964]; PRKN (BioGRID) [PMID 35256949]; PSMA6 (BioGRID) [PMID 35831314]; PSMB10 (BioGRID) [PMID 35271311]; RBL2 (BIND) [PMID 15525513]; RNF4 (BioGRID) [PMID 29180619]; RPL26 (IntAct) [PMID 19398576]; RPL31 (BioGRID) [PMID 34079125]; RPS3 (BioGRID) [PMID 35831314]; SMNDC1 (BioGRID) [PMID 33961781]; TAF1 (BIND) [PMID 15899964]; TIPARP (BioGRID) [PMID 35439318].
NAA35 interacts with TRIM67 (BioGRID) [PMID 36215168]; TRIM7 (IntAct/BioGRID) [PMID 32296183]; VIRMA (BioGRID) [PMID 29507755]; VPS33A (BioGRID) [PMID 29778605]; VPS33B (BioGRID) [PMID 29778605].
NAA35 is in a complex with NAA30 (IntAct) [PMID 14681455, 19398576, 36638802]; NAA38 (IntAct) [PMID 14681455, 19398576, 36638802].